Daltons_lymphoma_cell
Homo sapiens, Enrichr library Jensen TISSUES

Set type: genes or proteins expressed in a tissue or cell type
Resource: http://tissues.jensenlab.org/

Genes (17):
- ZNF593 (zinc finger protein 593)
- GLRX3 (glutaredoxin 3)
- SOCS1 (suppressor of cytokine signaling 1)
- GIMAP4 (GTPase, IMAP family member 4)
- AKAP8L (A-kinase anchoring protein 8 like)
- CCNT1 (cyclin T1)
- APOBEC3G (apolipoprotein B mRNA editing enzyme catalytic subunit 3G)
- SEPSECS (Sep (O-phosphoserine) tRNA:Sec (selenocysteine) tRNA synthase)
- WASF2 (WASP family member 2)
- PCSK7 (proprotein convertase subtilisin/kexin type 7)
- NPM1 (nucleophosmin 1)
- ILF3 (interleukin enhancer binding factor 3)
- SOCS3 (suppressor of cytokine signaling 3)
- JAKMIP2 (janus kinase and microtubule interacting protein 2)
- TAOK3 (TAO kinase 3)
- LRR1 (leucine rich repeat protein 1)
- TCF7 (transcription factor 7)
